Organism: Homo sapiens
Source: ChEA3 tissue library, colon
Content: genes co-expressed with the factor in samples of this tissue

Co-expressed genes (300):
YTHDC2, GPR135, CEP170, NFAT5, ZNF134, USP34, RFX7, MBNL2, ATXN2, ZKSCAN8, EPG5, HELZ, BPTF, KMT2A, RBM26, DMTF1, MTMR9, KANSL1, NECTIN3, WWC2, ZDBF2, SUPT20H, WDFY3, WDR26, PHF20L1,
BRAF, TANC2, YLPM1, ZFC3H1, BOD1L1, NAV3, TIAL1, SETD5, AP004289.2, DNAJC13, PRRC2C, ZFHX4, PEAK1, MBTD1, SOS1, SCAF11, PSME4, NKTR, WDR11, MYOF, UBN2, ANKRD50, UBR5, PRKCA, ZNF264,
MAGI1, GSK3B, RRAS2, SLC36A4, SACS, SETD2, LRP2BP, MAPK1IP1L, BLTP3B, TNRC6A, DST, CLASP1, CCDC50, FBXL2, SCN8A, MED13L, ARHGAP18, EHBP1, ILF2P1, TRIM66, SMG1, LATS1, RBMS2, TTLL7, RALGAPA1P1,
CCDC39, VPS13A, BICRAL, MYSM1, DDX60L, NIPBL, USP24, CSPP1, CC2D2A, RIC1, CBX5, MYCBP2, NR2C2, NAV1, ZNF207, ZNF117, NSD3, HYCC1, TP53BP1, NPEPPS, CAPRIN2, RAB3B, TAS2R4, TUT4, RIMOC1,
WDR35, ASB14, UBR4, TEAD1, DNMBP, JMJD1C, RAB11FIP2, NF1, ZNF609, QSER1, KCTD18, CPLANE1, INPP4B, HNRNPA1P49, MEAK7, B3GALT2, KATNAL1, PPP1R21, ASH1L, ARID2, KCTD4, TLCD5, HSPD1P11, DICER1, MACF1,
FBXO11, SIN3A, ZNF772, POLK, ARHGAP29, GREB1L, HIF1AN, HERC2P9, ARHGAP21, CDC73, SPRY3, DCBLD2, SRBD1, VCAN, TLK1, SPIRE1, MLLT10, AGGF1P3, DDX18P1, EPM2AIP1, CEP290, RP11-556O9.3, GPATCH8, OMG, CDC42BPA,
GTF2H2C_2, ZNF551, CHD2, RP11-317B17.4, KLF12, TAS2R20, MTX3, ADNP, WNK1, ALMS1, ATXN7, RNF111, R3HDM1, ELK4, RNF141, AP000866.1, PTPN14, ZNF652, TAS2R14, WAC, TMPRSS11D, CDK14, TSC1, DOCK1, ATM,
RPL9P16, ZDHHC2, CEP95, CNTNAP3B, ZNF160, MAP3K7, SSH1, ZFAND4, IGIP, RNF217, AP000769.1, ZMYM4, PSD3, RBPJ, KRIT1, FRMD6, CLDN20, TNIK, ASAP1, SON, RP11-366M4.11, PTPN12, TLK2, HTR7, ZNF518B,
AC008522.1, INVS, BRWD1, FNBP4, BRWD3, SMCHD1, RPL6P12, WWP1, ABI2, PLCXD2, CAMK4, INSYN2A, NHLRC2, NPHP3, FGF2, ZC3H7A, NBPF9, CCSER2, SLC35B4, VTI1A, RALGAPB, DMXL2, RBM12B, WDR7, MTMR7,
RP11-619A10.1, ZC3H13, SYNJ1, CNTNAP3, ZNF14, N4BP2L2, ERBIN, GNRH1, PFN1P2, ITPRID2, RP11-1264N5.1, DRC2, SREK1, FGF5, PCNX4, STX2, ANKRD17, DOCK5, ATG12, RGPD6, TAS2R3, PCDHGC5, CASP2, PAFAH1B1, UBAP1L,
CIBAR1, NANOGP5, RP11-328C8.2, USP32, RP11-57K17.1, FBXO30, RP11-274J7.3, MON2, PAK2, RSF1, VPS13B, NCOA3, DPY19L3, PHF3, C6orf163, SENP6, UACA, RP11-472I20.6, ARFGEF1, OTUD4, ZNF84, ALDH1L2, FIG4, SPEN, AL590235.1,
USP25, LARP4B, RC3H1, ZNF594, SMG1P3, PIK3C3, EIF4G3, UBE4B, ANKRD36, CHD9, CBL, PHACTR2, MAP1B, DZIP3, PHLDB2, ZNF407, NBPF10, WASH5P, NCOA6, FAM149B1, AKAP11, SETX, VWDE, KRABD4, CREBBP

Transcription factor: ZNF175 (zinc finger protein 175)
